NICKEL CHLORIDE
Homo sapiens, DSigDB

Evidence: PubChem bioassay activity

Targets (1):
- HSPB1 (heat shock protein family B (small) member 1)
